# VSTM2L

Organism: Homo sapiens
Source: miEAA, NPInter mature

microRNAs (17):
hsa-miR-200a-3p, hsa-miR-320e, hsa-miR-4298, hsa-miR-378a-3p, hsa-miR-548p, hsa-miR-92a-2-5p, hsa-miR-542-3p, hsa-miR-150-3p, hsa-miR-504-5p, hsa-miR-141-3p, hsa-miR-378b, hsa-miR-3151-5p, hsa-miR-378c, hsa-miR-330-3p, hsa-miR-422a, hsa-miR-138-2-3p, hsa-miR-4292
